STK36 (Homo sapiens): relations recorded in curated interaction databases

STK36 interacts with ACVR1B (BioGRID) [PMID 33961781]; ALDH3A2 (BioGRID) [PMID 33961781]; ARAF (BioGRID) [PMID 33961781]; ARMC6 (IntAct/BioGRID) [PMID 17353931]; ATXN3 (IntAct) [PMID 32814053]; CDC37 (BioGRID) [PMID 17054904, 33961781]; CDC5L (IntAct/BioGRID) [PMID 32707033]; CDK5RAP2 (IntAct/BioGRID/HPRD) [PMID 12421765]; CDK9 (HPRD) [PMID 9557739]; CITED1 (BioGRID) [PMID 33961781]; CLNK (IntAct/BioGRID) [PMID 25814554]; DMWD (IntAct) [PMID 32814053]; DNAJC19 (BioGRID) [PMID 33961781]; ECT2 (BioGRID) [PMID 33961781]; ENPP1 (BioGRID) [PMID 33961781]; FCGRT (BioGRID) [PMID 33961781]; FRMPD4 (IntAct/BioGRID) [PMID 12421765]; GFAP (IntAct) [PMID 32814053]; GFRA3 (BioGRID) [PMID 33961781]; GLI1 (IntAct/BioGRID/HPRD) [PMID 10806483, 25241761]; GLI2 (BioGRID/HPRD) [PMID 10806483]; GLI3 (IntAct/BioGRID/HPRD) [PMID 10806483, 25241761]; H2AC20 (IntAct/BioGRID) [PMID 32707033]; H2AZ1 (IntAct/BioGRID) [PMID 32707033]; H3C1 (BioGRID) [PMID 26527279].
STK36 interacts with H3C10 (BioGRID) [PMID 26527279]; H3C11 (BioGRID) [PMID 26527279]; H3C12 (BioGRID) [PMID 26527279]; H3C2 (BioGRID) [PMID 26527279]; H3C3 (BioGRID) [PMID 26527279]; H3C4 (BioGRID) [PMID 26527279]; H3C6 (BioGRID) [PMID 26527279]; H3C7 (BioGRID) [PMID 26527279]; H3C8 (BioGRID) [PMID 26527279]; HMGA1 (IntAct/BioGRID) [PMID 32707033]; HSP90AA1 (BioGRID) [PMID 17054904, 25278022]; HSP90AA5P (BioGRID) [PMID 33961781]; KLF11 (IntAct) [PMID 32814053]; MAP1LC3B (IntAct/BioGRID) [PMID 35044719]; MAST2 (IntAct/BioGRID/HPRD) [PMID 12421765]; MID1 (BioGRID) [PMID 25278022]; MKI67 (IntAct/BioGRID) [PMID 32707033]; MUL1 (BioGRID) [PMID 33961781]; NEIL3 (BioGRID) [PMID 35031058]; PGAM2 (BioGRID) [PMID 33961781]; PTEN (BioGRID) [PMID 30631154]; RBM28 (IntAct/BioGRID) [PMID 32707033]; RIPK4 (BioGRID) [PMID 33961781]; SARNP (IntAct/BioGRID) [PMID 32707033]; SNU13 (IntAct/BioGRID) [PMID 32707033].
STK36 interacts with SPRED1 (IntAct) [PMID 32814053]; SRA1 (HPRD) [PMID 12421765]; STARD3 (BioGRID) [PMID 33961781]; SUFU (IntAct/BioGRID/HPRD) [PMID 10806483, 25241761]; TOP3B (BioGRID) [PMID 35748872]; ULK4 (IntAct/BioGRID) [PMID 32707033].